ATPase complex (GO:1904949)
Mus musculus, miEAA, GO Annotations indirect mature

microRNAs (19):
mmu-miR-30e-5p mmu-miR-362-5p mmu-miR-3473d mmu-miR-362-3p mmu-miR-136-5p mmu-miR-466i-3p mmu-miR-301b-3p mmu-miR-674-5p mmu-miR-125b-5p mmu-miR-3967 mmu-miR-181a-5p mmu-miR-329-3p mmu-miR-34b-5p mmu-miR-758-3p mmu-miR-149-5p mmu-miR-7b-5p mmu-miR-5121 mmu-miR-9-5p mmu-miR-686
